CK syndrome
Caenorhabditis elegans, Alliance of Genome Resources disease annotations

A lipid metabolism disorder characterized by increased methylsterol levels in cells and cerebrospinal fluid, mild to severe cognitive impairment, seizures, microcephaly, cerebral cortical malformations, dysmorphic facial features, and thin body habitus that has material basis in hemizygous mutation in the NSDHL gene on chromosome Xq28.

Identifier: DOID:0111898
Synonyms: X-linked intellectual disability-microcephaly-cortical malformation-thin habitus syndrome; X-linked mental retardation with thin body habitus and cortical malformation
Parent terms: is a X-linked recessive disease; is a complex cortical dysplasia with other brain malformations; is a microcephaly; is a syndrome; is a lipid metabolism disorder; is a Thinness; is a X-Linked Intellectual Developmental Disorders
Evidence codes: IEA electronic annotation

Associated genes (1):
- hsd-1 (3beta-hydroxysteroid dehydrogenase/Delta(5)-Delta(4) isomerase 1): implicated via orthology, IEA based on NSDHL (Hsa)
